hypogonadotropic hypogonadism 3 with or without anosmia
Xenopus laevis, Alliance of Genome Resources disease annotations

A hypogonadotropic hypogonadism that has material basis in heterozygous mutation in the PROKR2 gene on chromosome 20p12, sometimes in association with mutation in another gene.

Identifier: DOID:0090092
Synonyms: HH3; PROKR2-RELATED CONDITION; PROKR2-RELATED DISORDERS
Parent terms: is a autosomal dominant disease; is a Kallmann syndrome
Evidence codes: IEA electronic annotation

Associated genes (2):
- prokr1.S (prokineticin receptor 1 S homeolog): implicated via orthology, IEA based on PROKR2 (Hsa)
- prokr1.L (prokineticin receptor 1 L homeolog): implicated via orthology, IEA based on PROKR2 (Hsa)
